Gene list: sensory system disease
Species: Homo sapiens
Database: Harmonizome dataset GWASdb SNP-Disease Associations
Description: A nervous system disease which is located in a part of the nervous system responsible for processing sensory information that consists of sensory receptors, neural pathways, and parts of the brain involved in sensory perception. Commonly recognized sensory systems are those for vision, hearing, somatic sensation (touch), taste and olfaction (smell). (Human Disease Ontology, DOID_0050155)
Link: http://jjwanglab.org/gwasdb/gwasdb2/gwasdb2/go_trait/DOID:0050155
Set type: disease
Association: gene-disease associations by manual GWAS curation
Measurement: genetic association by data aggregation from genome-wide association and other genetic association studies

Genes (1355):
TAS2R38, PRH1-PRR4, CFH, ARMS2, HERC2, OCA2, NDUFA10, CLEC5A, AGK, DENND11, HS3ST4, NELL1, BLTP3A, CHODL, BIVM, CDK1, RUNDC1, CEP15, ALCAM, MAP3K7CL, NXPH1, TCP11L1, VAT1, CAV2, CLEC12B,
CLIC6, FRMD4A, GFPT2, SNED1, PHF21A, STAT6, STK32B, CSMD1, CHUK, LONP2, PIK3C2G, BMPER, UST, MAP2, RSPH4A, CFAP299, HS3ST3A1, MAGI2, COL25A1, PBX1, PRKCQ, RNF150, PPP3CA, CNTNAP2, SETBP1,
TCF20, DEGS2, ATAD3B, ZHX3, CDHR1, GLIS3, MYOM2, SYNE1, MBTPS1, FANCE, MC1R, EVA1A, DDX39B, GRM4, TSHR, PDE3B, MUC12, PCDH15, EPB41L4A, KCNMB2, MUSK, FRYL, GRM5, PLEKHH1, NTN1,
NOL4, NPAS3, PRKAG2, ANK3, MACROD2, JAZF1, LINC00578, OPCML, LOC643542, PLCG1, SLC35D1, MTSS1, GFRA1, TENM2, CLRN3, SPOCK3, TIMM44, MUC4, HSP90AB1, ARHGEF33, SULF1, SKIC2, CTBP2, SRGAP3, OLFML2B,
EVL, SORBS2, PLXNA4, ANXA6, PPM1H, SPACA3, RNF44, RUNX3, PIK3R5, CTNND2, PTPRD, SCARA5, SGMS1, METTL4, PDGFRB, CDK13, TAS2R19, SLC35F4, RFX1, DIRC3, ENPP6, LRRK2, ITPRID1, NDST4, BRCA1,
NTRK3, PREPL, ITGA8, TARS3, NRXN3, WDR11, LOC284294, FAM178B, HIPK3, SIGLEC1, LRFN2, PARVG, BSX, AK5, SUGCT, COLEC12, TANC2, IGF2R, RASGRP3, ADISSP, SCNN1A, LOC100505718, ELP3, MAPRE2, WDR64,
CHURC1, PLPPR5, GABRB2, ABCC9, WDR33, LINGO2, CPNE4, LINC03122, ZNF366, RRP1, LARP4B, CRACD, NBR2, RASGEF1C, KIAA1549, DAB1, SEZ6L, NBR1, MUC20, LRRC4C, H4C8, KATNBL1, NUGGC, ZFHX3, SNX8,
RYR1, TRIM58, TBXAS1, SSBP3, AGPAT3, CDYL2, CSTF3, SCHIP1, ZNF618, EPHB2, GLIS1, KCNA5, CFHR4, TNIP3, HYDIN, CREB5, ATP2B2, MTX2, SPATS2L, PDGFD, PLXDC2, TOP1, MATR3, AUTS2, MRPL13,
NAALADL2, AP4S1, PRUNE2, ERBB4, CEP128, LINC00518, NOX4, XYLT1, SPNS3, PCNT, KSR2, RANBP9, KIF26B, ABTB2, ADAM33, HPSE2, DAAM2, CD36, KCNMA1, CCDC150, LOC400794, LRRC32, MTA1, LSM4, IKBKE,
TNFRSF8, NEGR1, NRG3, CCDC172, PAK5, PTPRT, MCF2L2, TMEM123, MGAM, MAST4, PCSK5, PPP2R5E, SOX5, BARX1, RPS6KA2, SMOC1, SMG6, NALCN, FFAR4, AVEN, ROS1, ZNF638, ALPK2, SGCG, CABIN1,
PDE6C, DHX32, IFI35, RORA, NALF1, C10orf105, FANK1, WDR1, LRRTM1, RPL27, TLL2, GALNT18, TTC7A, DGKB, BCL2, CAMK1D, FLJ45831, PDE1A, SPOP, LHCGR, TRABD, SMAD3, RBMS1, SRR, PDE4B,
SLC36A1, ASTN2, MDGA2, ANKRD55, C14orf132, F2RL2, SLC22A1, SIM2, ATP10B, DTD1, ZDHHC21, CRIM1, LMBR1, RND2, GAREM1, LRP1B, SLIT3, MGMT, MTMR3, BDKRB1, ITPR2, DOCK8, TBC1D26, WDFY2, SWAP70,
GRID1, CHMP4C, STK32C, LRRC8D, PTPRG, CHAMP1, MEIS2, KIRREL3, CNTN4, ARHGEF5, PRPSAP2, ARID5B, TRAF3IP2, HSPA13, ITFG1, LOC100507391, BTN2A1, HEG1, WNT9A, AHNAK, ZNF530, PARL, PHACTR2, BCAT1, ZCCHC17,
SLC7A7, ADGRB2, SEC23B, SGIP1, ADCY10, EML6, SHANK3, PIGW, SLC15A1, CDKN2B-AS1, MTPAP, TIAM1, ZNF385D, SYNPR, RBFOX1, EFCAB6, CTNNA2, LATS2, RAB3C, GUCY1A1, MARCHF1, ABCA9, ADORA1, ATP6V0A4, ATP6V1G2-DDX39B,
LOC100505478, GABRG3, TTC39B, HLA-DQA1, KDM4C, LSAMP, KCNB2, FAM169BP, DEPDC7, SCLT1, DISC1, CYP4F2, SPMIP7, BMP6, HTRA1, AFG3L1P, CDKN2B, C3, ZNF276, DPEP1, SPATA33, COL5A1, CFB, SPIRE2, ATOH7,
LOXL1, KCNT2, CDK10, CFHR1, DHX15, FANCA, FNDC3B, RASIP1, RERE, PLEKHA1, C2, PTGER3, LRRK1, CHMP1A, TYR, APOC1, LAMA2, PRDM7, DBNDD1, LOC100506532, TCF4, PTPRN2, COL8A2, ZBTB41, ANKRD11,
CFHR5, ADPRS, SLC24A4, AKAP12, DCLK1, CHEK2, LMO7, MIPEP, RASGRF1, TACC2, ASPA, CETP, MIR9-2HG, BCAS3, SYN3, IRF4, PEX14, PLEKHA7, KIAA0825, HS6ST3, SDK1, ZMAT4, LOC100129620, F13B, BICC1,
FAT3, RFTN1, MYPN, ASPM, SPATA2L, AKAP6, COL4A3, NPLOC4, VIPR2, ARID3A, CPNE7, IDO2, ATXN2, FAM53B, COL11A1, MTOR, RSPO1, COL8A1, TRAPPC3, SPG7, ABRAXAS2, FILIP1L, NEDD9, ABCA1, GRIA4,
LINC00290, IFT54, DPP10, CLSTN2, ZNF536, CDH13, SCFD2, CFHR3, RDH5, LPAR1, DMD, CACNA2D1, MIR99AHG, RELN, DENND2A, NOTCH4, DENND1A, SNTB1, SLC16A8, TGFBR1, CFHR2, RASGRF2, TNKS, CRB1, ESRRG,
CMSS1, CHRNG, ADAMTS6, SHISA6, SEMA3A, MCUB, PIAS2, MYH9, RAD51B, ETV1, MYO1D, MAML2, CADPS, RPTOR, AKAP13, CTIF, NELFE, TTC3, SRSF2, SNTG1, TMEM132D, VAV2, PDGFRA, FMN1, TMEM248,
CWC27, TENM4, FOXP1, BTBD16, DRC4, ZEB2, EPAS1, PRKN, TMEM132C, MSRA, TNXB, NUB1, CELSR1, NCAM2, SLC6A5, FOCAD, PTPRO, CHSY1, ARHGAP22, MGAT5, CNTN5, SRBD1, RNF125, KCNQ5, ZNF778,
ADAMTS9-AS2, PTPRR, SYNPO, GPCPD1, WDPCP, GRAMD1B, WHR1, TJP2, LOC646021, LIPC, USP53, CDKAL1, C14orf39, GAS7, USP37, GRID2, GALNT17, CENPBD1P, HIP1, USH2A, APBB2, LARGE1, MTUS1, REST, B3GLCT,
FLI1, COL10A1, TMCO1, PCCA, EGFL8, ADAMTSL1, RORB, NR3C2, RNF5, BABAM2, GRM7, AGPAT1, ADAMTS16, PML, VASH2, ASIC2, ATP8A1, CDH12, TAFA1, PLA2G12A, TANC1, TOMM40, ZBTB20, TNIK, CERS2,
LOC339529, TIMP3, PROM1, ETV6, KCNK9, PRKCB, SDR9C7, CDC50CP, DCLK3, VAX2, CNDP2, MIR100HG, TXNRD2, SRPK2, NTRK2, PAK1, PKNOX2, SPTBN1, UCHL3, MYSM1, ATXN1, EDIL3, TRPC4, ENOX1, LOC729173,
TIMELESS, IQGAP2, TBC1D4, ZNF383, GPR152, PDE9A, MTHFD1L, LOC729305, PKHD1, ADD3, SCN2B, PPP1R3B, TNFRSF11A, CMIP, FLT1, HERC1, RREB1, DNAH5, FBXL17, NECTIN2, UBXN4, TNFRSF10A, LOC284395, PRKCH, SCN4A,
EHMT2, DOCK9, WRN, TTLL4, CYP27C1, LY6G6F, ZNF827, ITPKB, PTGES3, SLC30A8, PDE7B, SS18, SMPDL3B, PTPRK, LARGE2, PRCP, YAP1, CDKN2A, AIG1, ARHGAP42, MIP, LOC643339, VEPH1, KLHL25, CSF1R,
SIX6, CNKSR2, ADGRA2, INSR, TECRL, FHIT, DNAH9, PPARGC1A, PPARD, CDH4, ERI1, BMPR1A, SGF29, NUPR1, CDH2, FBXO15, CS, PDE4D, MMP8, ANKRD45, MGAT5B, NSMCE2, MAPK8IP1, CDH1, SLCO6A1,
KCTD7, SLC7A1, GRK5, LOC100506085, SLC8A3, PARP8, LOC100506023, OSCP1, GATA4, COMMD6, SGCZ, RGS6, BTBD2, PLB1, VPS13C, ADORA3, NTMT1, SNHG32, YY1AP1, DAZAP1, CPB1, RIMBP2, ADCYAP1R1, CAP2, TVP23B,
QRFPR, CYP7B1, CAPN7, COMMD10, LOC400655, KCNE3, WIPF3, CCDC102A, LDB2, SUCLG2, PEX16, SIPA1L3, DIAPH3, OBSCN, LOC284379, SET, MSN, PRRC2C, UBR7, LUZP2, FGF14, KLHL22, CHD4, EIF2AK4, DYNC2I2,
METTL16, SALL3, MATCAP2, RIMS3, FRAT2, CEMIP, LINC02389, ELP2, NFIB, ANGPT4, IGSF9, ZNRF1, CAPN9, PCSK2, OSBPL6, BMP2, LOC100147773, LOC728755, PIBF1, ZNF527, HDAC9, KAZN, CLIC5, PTPA, THSD7B,
MALRD1, SKA1, DOK5, KRT82, ANKRD44, SULT1A2, MFSD1, MLLT3, STAU2, GLI3, UBE2Q2P1, SATB1, PRKAG3, NUDT8, TNFSF12, MSRB3, AKAP11, MTG2, AFAP1, SPAG16, SNORD48, PAN2, KRT74, CACNA1C, ROR1,
TOMM34, GJA8, SLC27A2, FSTL5, ARL15, MYO16, SCGB2A2, SLC9C2, INHBC, APBB1IP, GNB3, USP5, SLC24A5, MAP3K19, KLHL20, AIP, CHCT1, DARS2, SLC44A2, NAPEPLD, LINC00477, ROBO1, SAPCD1, NAA30, ADAMTS17,
CAMK2D, CDKL1, CNTNAP4, LHFPL6, MFSD11, PTGES, TPI1, RCAN2, CEP85L, NDST3, LRRN1, RYR2, ADCY2, WDR82, UNC13C, ABCA4, ARHGAP24, MSH5, LY6K, IFNGR1, TAF15, TRMT13, DTHD1, ANTXR1, SLC38A7,
PLCE1, DSTYK, PAX9, ATP6V0D2, MAGI1, LRRC23, HDAC4, FLNB, DCC, KDM7A, CRMP1, LOC100288181, PPP2R2C, SVIL, TSNARE1, FRMD4B, SLC35A3, TBX10, TRMT11, KCNK17, SERPINE2, LRCH1, ZNF496, NEDD4L, TFDP2,
TNS1, RPSAP52, GPHN, DENND2B, ANKRD16, MEGF11, PLCB1, LOC100287944, PACRG, PPFIBP2, ZNF146, KIF7, NPSR1, ALPK1, DAOA-AS1, KRT26, AGAP1, FLJ45872, ENPP1, CLUL1, AIF1, PARVB, PARD3B, IGFBP7, KLF12,
YOD1, DNER, CEP135, DNAI3, LY6G5C, AGL, PFKL, RETREG1, TMEM135, PSORS1C2, RNASEL, FSIP1, NKAIN3, MTAP, ZNF717, KIF21B, C8B, SLC9A9, CNTN1, TNFRSF10A-DT, PADI1, MAP2K1, ZDHHC2, CD209, PXYLP1,
PEMT, GPR180, SORCS3, CAMK4, UBASH3A, TMEM45A, DENND1C, C19orf81, SERPINF2, POLR2B, TNFRSF13B, MPZL1, PAX6, ZDHHC19, SOD2, VWA8, EFNA5, FXYD1, EGFR, ABCC4, FAM177B, INPP4B, TPPP, GART, NWD2,
TMTC2, CACNA1E, ADAMTS5, TBCA, DENND10, LHX6, SLC25A37, ADGRV1, EPHB1, MOCS1, RMDN2, ZNF622, LOC100652770, GPR155, NOD1, OR1Q1, SGSM2, RSU1, PCDH9, LOC400682, FGD4, CPAMD8, ABL1, SLC14A2, ASXL2,
ZMYND11, DOCK2, LOC729911, LTBP1, BBS9, PHLPP1, ZNF585A, ROBO2, PXDNL, PRR5, PDE11A, GDNF, AOAH, FAM204A, KLHL29, PRAMEF12, NID1, VPS13D, NCOA1, ITGA9, LOC440704, DNHD1, PFKFB2, SYT17, RTF2,
B4GALNT1, DXO, ADAM23, ANP32CP, DIS3L, JAKMIP1, RALGAPA2, COL19A1, DPYSL3, TEX9, DHRS3, LINC00486, LY86-AS1, ODAD2, GPC5, PTPRZ1, C1orf87, SH3BP5, STIM2, ZBP1, WWC1, TMTC1, LOC643770, TCF7, TP63,
LOC100507462, DLGAP1, PRICKLE2, GFOD1, CEMIP2, LIMCH1, MCC, REN, LOC100128714, NAV2, RFC2, DPP8, KLHL3, MEP1A, RBMS3, ABCD1, PTPRM, OR10J1, COL26A1, RUFY3, ALDH2, TNIP2, TRIM62, KIAA1549L, RNF212,
ACP3, APOH, COL18A1, PDE10A, GNPTAB, TENM1, CNOT11, GBE1, KISS1, ECE1, ERC2, TDO2, DMGDH, TMEM260, CDK6, TSPAN9, HDAC11, LAMP5, PADI4, FXYD3, DSCAML1, SMAD9, CHN2, MYO19, MIPEPP3,
ITPR1, LOC349160, TMEM201, AIRE, COL23A1, ZW10, RIMS1, TCP11, CTNNA3, LGMN, CAPN2, CFAP47, TLL1, RYBP, SH2D4B, ZSWIM3, PDZD8, TSPEAR, STK3, GRAMD2B, TTLL11, TANGO6, USP28, PRMT3, EGFEM1P,
AFDN, TRIM23, TGFB2, ADAM12, MCTP2, TBXT, MAK, GTPBP8, CHL1, STK40, WWOX, ABCA13, IVD, ACSS1, PDZRN4, KALRN, SCN9A, GUCA1C, COX6B1, NXN, CAPN14, MKKS, BBS2, SMARCA2, KIN,
SLC39A11, OTX2-AS1, DKFZp451B082, COPB1, CNOT1, ALMS1, LPP, LASP1, BCAP31, SNX9, ZNF704, WDR62, ASB17, VIT, FARP1, COL22A1, DDA1, PLPPR1, TTC27, NAA25, MAP4K4, KCNIP1, NKAIN2, NAA16, SPOCK1,
CABS1, TNR, EBF4, LRMDA, FAM193A, TICRR, ZNF30, SASH1, IL31RA, PALLD, ST8SIA4, GPM6A, COL4A2, SPTA1, TCN2, DNTTIP1, NFASC, GFAP, DCDC2, ANK2, CD96, ZNF792, PRKCE, MTUS2, LAMC3,
PIEZO2, MTMR7, CFAP43, NSRP1, AMPH, ANKRD12, HLX, KIF16B, LAMA1, CARD6, GALC, ZNF578, PLEKHA2, PRELID2, C1QTNF9B, THRB, C12orf42, USO1, METTL24, PIK3R3, ITGAE, PAPPA2, LOC100288798, MAST2, BOLA3,
ERAL1, CCDC184, LYPD6B, HEPHL1, IGSF21, ZC3H4, NCKAP5, NME8, GRSF1, ICA1L, ADAMTS9, HSPA8, ELOVL6, ADGRL3, AJAP1, PARVA, THSD4, ATP8B5P, NUP35, PELI2, DHX34, RLF, ABHD17C, NAGA, CHLSN,
WIPI2, DDIAS, STRN, TBCD, IL12RB2, LYPD6, USP44, SEC63, ERICH6B, ARL6IP5, SV2B, CPLANE1, VPS35L, ZNF516, CHD2, RIN3, MCPH1, BDNF-AS, OTOGL, CPNE5, UNC5C, HEATR4, ALG6, C8orf34, ROCK1,
PCDH7, MSH4, SV2C, ITGBL1, SFXN4, THAP8, TNNI3K, RBM19, PATJ, FREM1, DZIP3, STPG2, EML1, DDX4, ANPEP, SLC1A6, CABP7, PRKG1, EXOC2, CNTN3, FOXO1, SLC47A2, ANKS1B, CDH11, MATN2,
AP1S3, RNF181, ANKRD30B, TRAF3IP2-AS1, SLC44A4, NCKAP5L, ARHGDIB, ARHGAP18, STARD13, KCNAB1, SIPA1L2, FAM222B, CNIH3, MLX, FAM117B, DDAH1, VPS4B, RARS1, ME3, MYO18B, ARSB, CRX, CELA3A, PCDHGA1, FBXO36,
BPTF, MYH13, SMIM23, TAF7, CCDC33, GBA3, DPYD, NETO1, AAK1, HLTF, SCN7A, UBE2L3, MRPL30, ABI3BP, CASP6, SGCE, PRDM10, PLA2G4C, HECW2, COX7B2, ACSL5, MYO3B, RGL1, FANCI, TARBP1,
SMARCA5, MTCL1, ICAM3, CPEB3, FRAS1, VAV3, PLD5, TRAF4, SLC22A13, GPATCH2L, LIN7B, CDKL2, SLC17A8, IRX2, ANGEL2, ST14, ITGA11, CRYBG1, MOB1A, MAP3K13, ZNF727, CHURC1-FNTB, KNSTRN, NCALD, FAM169A,
DBF4, FAM171A1, BPIFC, FBXO41, UNC80, QSER1, DLEU2, EXD2, ITIH5, SLC26A9, CCDC102B, LDLRAD3, CNTN6, AGBL4, FCER1A, ABLIM2, KDM4B, CEP192, AGPAT2, KCNJ6, TMEM244, TSPAN5, PGCKA1, ROCK1P1, MN1,
CASD1, FER1L6-AS1, SLC25A40, CCSER1, ZNF462
